GO term: P-body
Species: Canis lupus familiaris
Database: Gene Ontology annotations
Description: A focus in the cytoplasm where mRNAs may become inactivated by decapping or some other mechanism. Protein and RNA localized to these foci are involved in mRNA degradation, nonsense-mediated mRNA decay (NMD), translational repression, and RNA-mediated gene silencing.
Identifier: GO:0000932
Synonyms: cytoplasmic mRNA processing body; P body
Parent terms: is a cytoplasmic ribonucleoprotein granule
Aspect: cellular component
Evidence codes: IBA biological aspect of ancestor; IEA electronic annotation

Genes annotated directly: is active in, IBA (5):
A0A5F4C3R1, PNRC2, A0A8I3MYH2, LOC119865119, LSM3

Genes annotated directly: is active in, IBA | located in, IEA (25):
AICDA, APOBEC3Z1, APOBEC3Z3, CNOT1, CNOT3, CNOT7, CNOT9, DCP1B, DCP2, DCPS, DDX6, EDC3, LIMD1, LOC479071, LSM1, LSM6, PAN2, PATL1, PATL2, SAMD4B, TNRC6A, TNRC6B, TNRC6C, TRIM71, WTIP

Genes annotated directly: located in, IEA (48):
- A0A8I3NWB2
- RC3H2 (ring finger and CCCH-type domains 2)
- A0A8I3PDC8
- CSDE1 (cold shock domain containing E1)
- TRIM21 (tripartite motif containing 21)
- YTHDF2 (YTH N6-methyladenosine RNA binding protein F2)
- AGO1 (argonaute RISC component 1)
- AGO2 (argonaute RISC catalytic component 2)
- IGF2BP2 (insulin like growth factor 2 mRNA binding protein 2)
- PUM1 (pumilio RNA binding family member 1)
- C9orf72 (C9orf72-SMCR8 complex subunit)
- LSM14A (LSM14A mRNA processing body assembly factor)
- ZC3H12D (zinc finger CCCH-type containing 12D)
- GARRE1 (granule associated Rac and RHOG effector 1)
- LSM2 (LSM2 homolog, U6 small nuclear RNA and mRNA degradation associated)
- DIS3L2 (DIS3 like 3'-5' exoribonuclease 2)
- IGF2BP1 (insulin like growth factor 2 mRNA binding protein 1)
- RC3H1 (ring finger and CCCH-type domains 1)
- PSMA2 (proteasome 20S subunit alpha 2)
- PAN3 (poly(A) specific ribonuclease subunit PAN3)
- EDC4 (enhancer of mRNA decapping 4)
- BTBD2 (BTB domain containing 2)
- A0A8I3S9D5
- LOC119876038 (protein lin-28 homolog A)
- EIF4ENIF1 (eukaryotic translation initiation factor 4E nuclear import factor 1)
- MOV10 (Mov10 RNA helicase)
- POLR2G (RNA polymerase II subunit G)
- ZFP36 (ZFP36 ring finger protein)
- AJUBA (ajuba LIM protein)
- NOCT (nocturnin)
- PTBP1 (polypyrimidine tract binding protein 1)
- LOC119865722 (YTH domain-containing family protein 1-like)
- BTBD1 (BTB domain containing 1)
- A0A8I3PX40
- IGF2BP3 (insulin like growth factor 2 mRNA binding protein 3)
- SYNE1 (spectrin repeat containing nuclear envelope protein 1)
- A0A8I3PWT6
- MEX3B (mex-3 RNA binding family member B)
- SAMD4A (sterile alpha motif domain containing 4A)
- FAM184A (family with sequence similarity 184 member A)
- ZFP36L1 (ZFP36 ring finger protein like 1)
- DCP1A (decapping mRNA 1A)
- LOC611215 (eukaryotic translation initiation factor 4E type 2-like)
- NANOS2 (nanos C2HC-type zinc finger 2)
- MEX3A (mex-3 RNA binding family member A)
- SHFL (shiftless antiviral inhibitor of ribosomal frameshifting)
- YTHDF3 (YTH N6-methyladenosine RNA binding protein F3)
- AGO3 (argonaute RISC catalytic component 3)
